TAU syndrome
Homo sapiens, Enrichr library Rare Diseases AutoRIF Gene Lists

Set type: genes associated with a disease
Resource: https://amp.pharm.mssm.edu/geneshot/

Genes (138):
- BAX (BCL2 associated X, apoptosis regulator)
- MTOR (mechanistic target of rapamycin kinase)
- TNF (tumor necrosis factor)
- IGF1R (insulin like growth factor 1 receptor)
- EGFR (epidermal growth factor receptor)
- SARS1 (seryl-tRNA synthetase 1)
- HLA-DQB1 (major histocompatibility complex, class II, DQ beta 1)
- SIRT1 (sirtuin 1)
- SP1 (Sp1 transcription factor)
- CXCL10 (C-X-C motif chemokine ligand 10)
- BCL2 (BCL2 apoptosis regulator)
- CA3 (carbonic anhydrase 3)
- CHMP2B (charged multivesicular body protein 2B)
- HBA1 (hemoglobin subunit alpha 1)
- ATM (ATM serine/threonine kinase)
- RIDA (reactive intermediate imine deaminase A)
- FUS (FUS DNA/RNA binding protein)
- ECD (ecdysoneless cell cycle regulator)
- KIT (KIT proto-oncogene, receptor tyrosine kinase)
- LPA (lipoprotein(a))
- PSEN1 (presenilin 1)
- SCD (stearoyl-CoA desaturase)
- TSC2 (TSC complex subunit 2)
- PRODH (proline dehydrogenase 1)
- TF (transferrin)
- TP53 (tumor protein p53)
- FST (follistatin)
- APP (amyloid beta precursor protein)
- HLA-DRB1 (major histocompatibility complex, class II, DR beta 1)
- PDC (phosducin)
- MEFV (MEFV innate immunity regulator, pyrin)
- IL10 (interleukin 10)
- KCNH6 (potassium voltage-gated channel subfamily H member 6)
- RCAN1 (regulator of calcineurin 1)
- AFP (alpha fetoprotein)
- RAN (RAN, member RAS oncogene family)
- NES (nestin)
- GFAP (glial fibrillary acidic protein)
- YWHAB (tyrosine 3-monooxygenase/tryptophan 5-monooxygenase activation protein beta)
- HLA-C (major histocompatibility complex, class I, C)
- HCRT (hypocretin neuropeptide precursor)
- EIF2AK3 (eukaryotic translation initiation factor 2 alpha kinase 3)
- MSH2 (mutS homolog 2)
- IGLON5 (IgLON family member 5)
- ARC (activity regulated cytoskeleton associated protein)
- PGC (progastricsin)
- CAD (carbamoyl-phosphate synthetase 2, aspartate transcarbamylase, and dihydroorotase)
- CA2 (carbonic anhydrase 2)
- CR1 (complement C3b/C4b receptor 1 (Knops blood group))
- GRN (granulin precursor)
- CRP (C-reactive protein)
- GSK3B (glycogen synthase kinase 3 beta)
- CDK5 (cyclin dependent kinase 5)
- RHEB (Ras homolog, mTORC1 binding)
- KCNE1 (potassium voltage-gated channel subfamily E regulatory subunit 1)
- CCNB1 (cyclin B1)
- ADM (adrenomedullin)
- SNCB (synuclein beta)
- TG (thyroglobulin)
- SOD1 (superoxide dismutase 1)
- PTS (6-pyruvoyltetrahydropterin synthase)
- PALM (paralemmin)
- CD4 (CD4 molecule)
- COMT (catechol-O-methyltransferase)
- MAP4 (microtubule associated protein 4)
- ADAM10 (ADAM metallopeptidase domain 10)
- NAV1 (neuron navigator 1)
- SSB (small RNA binding exonuclease protection factor La)
- SCN8A (sodium voltage-gated channel alpha subunit 8)
- NGF (nerve growth factor)
- NSF (N-ethylmaleimide sensitive factor, vesicle fusing ATPase)
- STX6 (syntaxin 6)
- EGF (epidermal growth factor)
- PSD (pleckstrin and Sec7 domain containing)
- VCP (valosin containing protein)
- ERG (ETS transcription factor ERG)
- MOK (MOK protein kinase)
- BDNF (brain derived neurotrophic factor)
- TMEM106B (transmembrane protein 106B)
- TSC1 (TSC complex subunit 1)
- MAPT (microtubule associated protein tau)
- CA1 (carbonic anhydrase 1)
- STH (saitohin)
- POLE (DNA polymerase epsilon, catalytic subunit)
- PSEN2 (presenilin 2)
- HLA-B (major histocompatibility complex, class I, B)
- CRHR1 (corticotropin releasing hormone receptor 1)
- LOX (lysyl oxidase)
- PRNP (prion protein (Kanno blood group))
- FMR1 (fragile X messenger ribonucleoprotein 1)
- TREM2 (triggering receptor expressed on myeloid cells 2)
- LRRK2 (leucine rich repeat kinase 2)
- CCL2 (C-C motif chemokine ligand 2)
- HP (haptoglobin)
- IL18 (interleukin 18)
- PER2 (period circadian regulator 2)
- KCNQ1 (potassium voltage-gated channel subfamily Q member 1)
- BACE1 (beta-secretase 1)
- C9orf72 (C9orf72-SMCR8 complex subunit)
- NMS (neuromedin S)
- CCL28 (C-C motif chemokine ligand 28)
- TARDBP (TAR DNA binding protein)
- CD68 (CD68 molecule)
- GSS (glutathione synthetase)
- MECP2 (methyl-CpG binding protein 2)
- PICALM (phosphatidylinositol binding clathrin assembly protein)
- CBS (cystathionine beta-synthase)
- APOE (apolipoprotein E)
- CASP3 (caspase 3)
- GAN (gigaxonin)
- ACR (acrosin)
- VDR (vitamin D receptor)
- AKT3 (AKT serine/threonine kinase 3)
- REN (renin)
- SNCA (synuclein alpha)
- NCOA2 (nuclear receptor coactivator 2)
- IGF1 (insulin like growth factor 1)
- SHH (sonic hedgehog signaling molecule)
- DYRK1A (dual specificity tyrosine phosphorylation regulated kinase 1A)
- MAP1B (microtubule associated protein 1B)
- SRC (SRC proto-oncogene, non-receptor tyrosine kinase)
- MAP2 (microtubule associated protein 2)
- MOBP (myelin associated oligodendrocyte basic protein)
- C3 (complement C3)
- LSS (lanosterol synthase)
- NAGLU (N-acetyl-alpha-glucosaminidase)
- GAL (galanin and GMAP prepropeptide)
- GPI (glucose-6-phosphate isomerase)
- CA4 (carbonic anhydrase 4)
- RHO (rhodopsin)
- PRKN (parkin RBR E3 ubiquitin protein ligase)
- KY (kyphoscoliosis peptidase)
- AIF1 (allograft inflammatory factor 1)
- KCNH2 (potassium voltage-gated channel subfamily H member 2)
- KIN (Kin17 DNA and RNA binding protein)
- S100B (S100 calcium binding protein B)
- UBC (ubiquitin C)
- IDE (insulin degrading enzyme)
